Set: PEPTIDOGLYCAN
Species: Homo sapiens
Database: Harmonizome dataset DGIdb Drug Targets 2026
Description: A glycosaminoglycan formed by alternating residues of D-glucosamine and either muramic acid {2-amino-3-O-[(S)-1-carboxyethyl]-2-deoxy-D-glucose} or L-talosaminuronic acid (2-amino-2-deoxy-L-taluronic acid), which are usually N-acetylated or N-glycoloylated. The carboxyl group of the muramic acid is commonly substituted by a peptide containing residues of both L- and D-amino acids, whereas that of L-talosaminuronic acid is substituted by a peptide consisting of L-amino acids only. (Chemical Entities of Biological Interest Ontology, CHEBI_8005)
Link: https://dgidb.org/results?searchType=drug&searchTerms=PEPTIDOGLYCAN
Set type: drug
Association: protein-drug associations by data aggregation and curation
Measurement: association by data aggregation

Genes (1):
TLR2
